# pasteurellosis

Organism: Homo sapiens
Source: Harmonizome dataset DISEASES Text-mining Gene-Disease Association Evidence Scores
Set type: disease
Association: gene-disease associations from automated text-mining of biomedical literature
Measurement: association by text-mining

A primary bacterial infectious disease that results_in systemic infection, has_material_basis_in Pasteurella multocida, which is transmitted_by animal bite, scratch, or lick. The infection has_symptom joint pain has_symptom fever, has_symptom rigors, has_symptom pneumonia, has_symptom meningeal irritation, and has_symptom tachycardia. (Human Disease Ontology, DOID_11055)

Genes (52):
- STAB2 (stabilin 2)
- PI3 (peptidase inhibitor 3)
- SNRPA1 (small nuclear ribonucleoprotein polypeptide A')
- PDP1 (pyruvate dehydrogenase phosphatase catalytic subunit 1)
- RPS28 (ribosomal protein S28)
- OSGEP (O-sialoglycoprotein endopeptidase)
- RPS23 (ribosomal protein S23)
- RPS18 (ribosomal protein S18)
- RPS18P12 (ribosomal protein S18 pseudogene 12)
- ITGAL (integrin subunit alpha L)
- KIFBP (kinesin family binding protein)
- HELLS (helicase, lymphoid specific)
- ITGB2 (integrin subunit beta 2)
- ENSA (endosulfine alpha)
- CXCL8 (C-X-C motif chemokine ligand 8)
- SAMM50 (SAMM50 sorting and assembly machinery component)
- SUMF2 (sulfatase modifying factor 2)
- AKR7A2 (aldo-keto reductase family 7 member A2)
- PDGFD (platelet derived growth factor D)
- BCO1 (beta-carotene oxygenase 1)
- SRPX2 (sushi repeat containing protein X-linked 2)
- SCNN1G (sodium channel epithelial 1 subunit gamma)
- KLK15 (kallikrein related peptidase 15)
- IL1B (interleukin 1 beta)
- CD79A (CD79a molecule)
- TNF (tumor necrosis factor)
- GPR162 (G protein-coupled receptor 162)
- ITGAM (integrin subunit alpha M)
- BCKDHA (branched chain keto acid dehydrogenase E1 subunit alpha)
- CILK1 (ciliogenesis associated kinase 1)
- LCK (LCK proto-oncogene, Src family tyrosine kinase)
- HAND1 (heart and neural crest derivatives expressed 1)
- PRF1 (perforin 1)
- CELA3B (chymotrypsin like elastase 3B)
- EXT1 (exostosin glycosyltransferase 1)
- PLEK (pleckstrin)
- LTF (lactotransferrin)
- PLA2G1B (phospholipase A2 group IB)
- HP (haptoglobin)
- CXCL1 (C-X-C motif chemokine ligand 1)
- HPR (haptoglobin-related protein)
- TRIM21 (tripartite motif containing 21)
- CSN1S1 (casein alpha s1)
- CAT (catalase)
- TSPO (translocator protein)
- MGAM (maltase-glucoamylase)
- NFE2L2 (NFE2 like bZIP transcription factor 2)
- PHB2 (prohibitin 2)
- CTSC (cathepsin C)
- F12 (coagulation factor XII)
- AHSG (alpha 2-HS glycoprotein)
- FOLH1 (folate hydrolase 1)
